Organism: Canis lupus familiaris
Source: Gene Ontology annotations
Aspect: biological process
Evidence codes: IEA electronic annotation

Genes annotated directly (1):
- KLF9 (KLF transcription factor 9): involved in, IEA

GO term: cellular response to cortisol stimulus
Any process that results in a change in state or activity of a cell (in terms of movement, secretion, enzyme production, gene expression, etc.) as a result of a cortisol stimulus. Cortisol is the major natural glucocorticoid synthesized in the zona fasciculata of the adrenal cortex; it affects the metabolism of glucose, protein, and fats and has appreciable mineralocorticoid activity. It also regulates the immune system and affects many other functions.
Identifier: GO:0071387
Synonyms: cellular response to hydrocortisone stimulus
Parent terms: is a response to cortisol; is a cellular response to glucocorticoid stimulus; is a cellular response to alcohol; is a cellular response to ketone
